# methylmalonyl-CoA epimerase activity

Organism: Rattus norvegicus
Source: Gene Ontology annotations
Aspect: molecular function
Evidence codes: IEA electronic annotation; ISO sequence orthology

Catalysis of the reaction: (R)-methylmalonyl-CoA = (S)-methylmalonyl-CoA.

Genes annotated directly (1):
- Mcee (methylmalonyl CoA epimerase): enables, IEA; ISO

Identifier: GO:0004493
Parent terms: is a racemase and epimerase activity
